PMC10305740-pwac061 Suppl Supplementary Table s1.xlsx-FOXO3-knockout Bulk RNA-seq-Differentially Expressed Genes Identified In Bulk RNA-seq Of FOXO3- - Vs FOXO3 hMyotubes FOXO3
Homo sapiens, Enrichr library Rummagene transcription factors

Study: PMC10305740
Set type: gene sets mined from supplementary tables of open-access papers
Resource: https://rummagene.com/

Genes (492):
A2M, ABCA1, ABCC9, ABI3BP, ABTB2, ACTA2, ACTG2, ADAMTSL2, ADM, ADRA1D, ADRA2A, AEN, AGT, AHI1, AIRE, AK1, ALAD, ALPK3, ALPL, AMD1, AMPD3, ANGPTL7, ANXA4, APC2, APLN,
APOBEC3B, APOBEC3D, APOBEC3F, APOBEC3G, APOBEC3H, ARAP1, ARHGAP11A, ARHGEF4, ARID5A, ARL4D, ARMCX5-GPRASP2, ARPC1B, ARRDC4, ARVCF, ASB5, ASF1B, ASNS, ATAD2, ATP1A3, ATP6AP2, ATP6V1F, BACH2, BAIAP3, BAX, BCAS1,
BLOC1S2, BMF, BUB1, BUB1B, CACNG1, CACNG8, CALHM2, CAMK2N1, CAMKK1, CAVIN3, CBR1, CCDC184, CCDC85C, CCL2, CCL20, CCNA2, CCNB1, CCNB2, CD36, CDC6, CDCA4, CDCA7, CDH2, CDH6, CDK1,
CDKN1A, CDKN1C, CDPF1, CENPE, CENPF, CENPK, CEP55, CHST11, CHTF18, CLDN5, CLEC11A, CLNS1A, CLTB, CMBL, COL10A1, COL12A1, COL18A1, COL22A1, COL2A1, COL7A1, COL8A2, CORO7, CPNE5, CPXM1, CRABP2,
CSRP1, CTHRC1, CUX2, CXCR4, CYB561, CYFIP2, CYGB, CYP46A1, CYTIP, DAB2IP, DACT1, DAPK2, DCUN1D2, DDB2, DECR1, DES, DGKA, DHRS3, DLG5, DLK1, DNAJC15, DOK5, DPP7, DRAM1, DRD4,
DUSP26, E2F3, EBF3, ECHDC2, EFCC1, EGR3, ELFN2, ELMO1, EMC10, ENGASE, EPDR1, EPHB6, EPS8L1, EPS8L2, ERN1, ESPNL, ETS2, FADD, FAM107B, FAM110B, FAM222A, FANCI, FANCM, FAS, FBLN2,
FDXR, FEZ1, FGFR3, FGL2, FHOD3, FOSB, FOXO3, FOXP4, FZD7, GADD45G, GAL3ST4, GALNT17, GAREM2, GAS2L3, GATA2, GDF15, GFRA1, GLIS3, GNB4, GOPC, GPR157, GPR85, GPRASP2, GPRC5A, GRAMD1B,
GREM2, GSG1, GTSE1, H1-2, H2AC4, H2AC8, HBEGF, HENMT1, HEY1, HHIP, HIGD2A, HIGD2B, HRH3, HS3ST3B1, HSD11B1, HSF2BP, HSPA1A, HSPB3, HTRA3, IAH1, ICOSLG, IFI27, IFI27L1, IFI27L2, IGFBP4,
IGSF1, IL11, INO80C, INPP5D, IPO7, IQCN, IQGAP3, IRAK1, IRAK4, IRF7, IRX3, ITGB1BP2, ITPK1, ITPR2, ITPRIP, JCHAIN, JDP2, JOSD2, KCNC3, KCNF1, KCNJ5, KIAA0513, KIAA1217, KIF11, KIF1A,
KIF21A, KIF22, KLHL20, KLHL4, KNL1, KRT19, KRT33A, KRT8, LAMA4, LAMC2, LCN9, LGALS9, LGALS9B, LGALS9C, LGI4, LIMCH1, LMNB1, LMTK1, LONRF2, LPCAT1, LRRC20, LRRC45, LRRN4CL, LRTM1, LUM,
MAB21L2, MAF, MAGEH1, MARCHF1, MAZ, MCM7, MCM8, MCTP1, MDM2, MEGF6, MEIS3, MEIS3P1, MEIS3P2, MFAP5, MIEN1, MIS18BP1, MKI67, MRI1, MRPL50, MTRF1L, MXRA8, MYBL2, MYBPC2, MYH7, MYH8,
MYL1, MYLK4, MYO18B, MYO5A, NANOS1, NAP1L3, NCAPD3, NCAPG, NCAPH, NEIL1, NEK9, NETO1, NFATC1, NLRP2, NLRP7, NMRK2, NOD1, NPNT, NPTXR, NRN1, NSG1, NTN1, NUDT10, NUDT11, NUP37,
OAS3, OTOF, PAK5, PALM3, PAMR1, PARD6G, PAX3, PCDH18, PCDHGA10, PCDHGB4, PCDHGB7, PCK2, PCNA, PDE7B, PDXP, PGBD5, PHLDB2, PHPT1, PIK3IP1, PIK3R1, PITPNB, PITX3, PKP2, PLAC8, PLCH2,
PLEKHD1, PLK1, PLXNC1, POSTN, PPARGC1A, PPP1R3A, PPP1R3C, PRICKLE1, PRKCQ, PRKX, PRKY, PROB1, PRR13, PRSS12, PRSS56, PSMD5, PTCHD4, PTGDS, PTGIS, PTGR1, PTGS2, PUS7L, PWWP3B, PXYLP1, PYCR1,
PYGM, QPRT, RAB11FIP4, RAB26, RACGAP1, RAP2B, RASA4, RASA4B, RASD1, RASL10A, RBM20, RFLNB, RFWD3, RFX8, RGS16, RIMS4, RMDN2, RNF207, RPS27L, RRM2, RRM2B, S100A10, S100A4, SAC3D1, SAT1,
SBF2, SCARA3, SCG2, SCT, SCUBE2, SCUBE3, SDK2, SELENOW, SEMA7A, SERPINB9, SESN1, SESN2, SH3BGR, SH3PXD2A, SHANK1, SHCBP1, SHROOM2, SIK2, SIX2, SKA1, SLC1A3, SLC22A15, SLC22A23, SLC25A29, SLC36A1,
SLC44A3, SLC9D1, SLIT2, SLX9, SMC4, SMIM32, SOX8, SPATA18, SPIB, SPOCK2, SPRY1, SPTB, SPTBN2, SRMS, ST3GAL2, ST8SIA2, STMN2, STRA6, STRIP2, SULF2, SUN2, SYN1, TAGLN3, TBC1D10A, TBX1,
TBX3, TCEA3, TCF19, TCTA, TEKTIP1, TENM2, TEX10, TEX14, TFAP2E, TFPI, TFPI2, TGFB3, THSD4, TIGAR, TIMP3, TINAGL1, TLL2, TMBIM4, TMEM184A, TMEM198, TMEM201, TMEM218, TMEM229B, TMEM72, TMEM88,
TOP2A, TPPP3, TPX2, TRIAP1, TRIB3, TSPAN11, TSPAN18, TSPAN33, TTC28, TTYH2, TUBA1A, TYMS, UBE2C, ULBP1, ULBP2, ULBP3, UNC5A, UQCC5, USP9X, VAMP5, VASH1, VAV2, VGLL2, WNT4, WNT5A,
WSCD1, XIRP2, YPEL3, ZBTB26, ZC3HAV1L, ZFP28, ZNF316, ZNF486, ZNF506, ZNF585A, ZNF585B, ZNF629, ZNF679, ZNF710, ZNF722, ZNF735, ZWINT
